# congenital stationary night blindness 1D

Organism: Homo sapiens
Source: GenCC gene-disease validity submissions

Genes (1):
- SLC24A1 (solute carrier family 24 member 1): strong (autosomal recessive, Labcorp Genetics (formerly Invitae)) PMID:12037007 PMID:20850105; strong (autosomal recessive, PanelApp Australia) PMID:20850105 PMID:26822852

Identifier: MONDO:0013450
